# endocytosis: increased

Organism: Saccharomyces cerevisiae S288C
Source: Saccharomyces Genome Database phenotype annotations

The uptake and delivery of external materials or membrane constituents by the invagination of a small region of the plasma membrane to form a new membrane-bounded vesicle.

Genes whose perturbation gives this phenotype (5):
- ECM21 (Ecm21p): overexpression, classical genetics, induces endocytosis of Mup1p in nutrient-replete conditions and bypasses the need for GCN4 during st PMID:32744498
- INP54 (phosphoinositide 5-phosphatase INP54): null, classical genetics PMID:11116155
- ROD1 (Rod1p): null, classical genetics, reduction in localization of Ste2p to the plasma membrane, implicating this α-arrestin in clathrin-m PMID:40945725
- ROG3 (Rog3p): null, classical genetics, reduction in localization of Ste2p to the plasma membrane, implicating this α-arrestin in clathrin-m PMID:40945725
- YPK1 (serine/threonine protein kinase YPK1): null, classical genetics, reduction in localization of Ste2p to the plasma membrane, implicating this kinase downstream of TOR PMID:40945725

Further genes annotated to more specific terms (1):
VSB1

Child terms with annotated genes: endocytosis: increased (arginine) (1)
